Organism: Homo sapiens
Source: Gene Ontology annotations
Aspect: biological process
Evidence codes: IBA biological aspect of ancestor; IDA direct assay; IEA electronic annotation; IMP mutant phenotype; ISS sequence or structural similarity

Genes annotated directly (7):
- ADIPOQ (adiponectin, C1Q and collagen domain containing): involved in, IDA (occurs in macrophage; part of positive regulation of cholesterol efflux) PMID:18703020; ISS (part of positive regulation of lipid catabolic process)
- ADIPOR1 (adiponectin receptor 1): involved in, IDA PMID:12802337; IBA; IEA
- ADIPOR2 (adiponectin receptor 2): involved in, IDA PMID:12802337; IBA
- APPL1 (adaptor protein, phosphotyrosine interacting with PH domain and leucine zipper 1): involved in, IMP PMID:19661063
- APPL2 (adaptor protein, phosphotyrosine interacting with PH domain and leucine zipper 2): involved in, ISS; IEA
- CSNK2B (casein kinase 2 beta): involved in, IDA PMID:19233263
- PRKAA2 (protein kinase AMP-activated catalytic subunit alpha 2): involved in, IDA PMID:12802337

GO term: adiponectin-activated signaling pathway
The series of molecular signals initiated by adiponectin binding to its receptor on the surface of a cell, and ending with the regulation of a downstream cellular process, e.g. transcription.
Identifier: GO:0033211
Synonyms: adiponectin-mediated signalling pathway
Parent terms: is a hormone-mediated signaling pathway; is a cytokine-mediated signaling pathway
